Organism: Homo sapiens
Source: ChEA3 tissue library, retina
Content: genes co-expressed with the factor in samples of this tissue

Co-expressed genes (300):
IGKV1OR22-1, EEF1GP6, MARK2P11, FSHB, OR7E105P, RP13-644M16.3, RP3-359N14.1, RP4-633H17.2, RP4-742C19.12, SNRPGP11, OR4C15, MIPEPP2, RP11-812E19.13, MTCO2P20, AC097499.2, MTND6P12, OR8H2, AC106883.1, MTND4LP22, HDGFL1, IGKV5-2, ADAM20P3, PRAMEF32P, CYLC1, VN1R66P,
RP11-560A7.1, OR7E46P, IGHV3-63, RP3-455H14.1, MYO5BP1, SRRM1P2, RP11-104C4.2, OR5D14, MTND1P33, KLF3P2, HMGB3P5, RP11-365P13.6, OR11H2, RP11-486M3.2, RP11-178C3.7, DEFB112, RP11-405F3.2, OR4R2P, IGKJ3, ADAM6, TRAV15, RP5-964H19.4, RP11-557C9.3, ELK1P1, MTCYBP8,
SS18L2P2, HAUS4P1, RP11-568J23.7, RAB9BP1, RP11-758I14.2, LINC03052, RP11-1036E20.7, CSTP2, IGHD3-16, RP11-191A15.4, CTD-2282P23.1, RPSAP62, RP11-95P2.4, GPM6BP3, IGHV1OR15-9, RP11-341A22.1, RP11-192C21.3, MAPRE1P3, TRBV9, FKBP4P8, RP11-483E23.7, OR7E5P, SLC20A1P1, CYP2A7P1, VN1R7P,
OR10H1, KRTAP4-5, CTC-457E21.5, DPH3P2, IGLV10-67, RP11-395A23.1, RP11-132M7.2, BNIP3P35, FKBP4P2, TXNP7, MTND3P17, RP11-750I4.2, OR5G1P, RP11-472E5.3, RP11-294L11.1, OR10X1, RP11-459O16.7, OR4K5, OR51A2, CTD-2314B22.2, SOHLH1, OR5BN2P, AP000351.13, AL662852.1, AL929561.1,
BX248413.1, CR388407.1, CR547123.1, CR933783.1, RP11-152F13.10, PRKACG, RP11-169K19.1, TAAR9, OR2Q1P, UBE2V1P11, RP11-483E23.9, RP11-613F22.7, IGKV1D-33, RP11-101K23.1, RP11-298E10.1, CHRNA9, FRG2IP, GS1-600G8.4, ARL2BPP7, REXO1L8P, SOFU1, MMP13, RP11-388E23.4, CTD-2117L12.3, MTND3P5,
IGLL4P, AWAT1, TRMT112P1, TPSD1, OR4A46P, RP1-43O17.1, HNRNPA1P65, RP11-453N3.7, RP5-937E21.1, RP11-72M10.2, RP11-697E23.1, IGKV1OR2-2, OR5F2P, RP11-259P15.1, RP3-455E7.1, SNRPGP6, ERVW-2, SLC9A3P2, OR10J1, AP000361.2, API5P2, TTC24, AC016561.1, TAAR2, RP11-417L14.1,
CCL19, AP000593.6, RP11-340M11.1, SDHCP1, AC013269.5, GAPDHP53, AC007969.4, RP11-10L12.1, RP11-471G13.2, RPEP2, CEACAM21, NPM1P11, B3GNT2P1, HSPE1P14, MRPL50P2, RP11-212J19.1, IGLV2-33, RP11-56P9.4, OR10P1, POM121L8P, RP1-215K18.4, RP11-32B5.2, PDE4DIPP1, GOLGA6L17P, OR5H8,
GAPDHP15, SNRPGP12, RP11-576N17.4, FABP12P1, OR2S1P, AC008850.3, BNIP3P32, RP3-428A13.1, REG3G, BNIP3P41, OR4F5, SP7, GATA1, OR8U1, RP11-558F24.2, RP11-393B14.2, IGBP1P5, RP11-216M21.4, RP11-293B7.1, RP11-955H22.2, RP11-314A15.2, AC019097.7, GAPDHP27, OR10D3, OR13F1,
CTD-2319I12.9, RP11-435I3.1, TSPY5P, ACTBP1, Z95114.7, MRPS15P1, HMGB3P17, RP13-157F18.2, TRAV8-7, RP11-386M24.1, RP11-397G17.1, KRTAP13-1, ADGRE3, OR10H5, CTD-2353N24.1, IGKV1D-32, SYNE4, TSKS, ABCD1P3, IGKV2D-30, USP24P1, MTND4P31, GPBAR1, C19orf84, RP11-149F8.4,
AKR1C6P, RP11-568G20.2, OR4X1, RNGTTP1, OR4A41P, SPATA31D3, IGKV1D-37, AC009480.4, VN1R4, RP11-548K12.12, RPA2P2, ATP8A2P3, RPS27P5, OR5D18, ARL2BPP6, CLDN25, MRRFP1, POLR3GP2, DUX4L45, SLC28A1, HSD3BP1, HNRNPA1P71, IGKV1-17, NTF6A, CABYRP1,
RP11-477J21.2, OR4A11P, TRIM64, ASTL, NF1P6, KRT25, RP11-88E18.1, AC007238.1, CTD-2160D9.1, HMGB3P27, RPL31P33, BPIFB3, TNFSF8, RP3-358H7.1, RP11-490D19.8, RP5-836E8.1, DDX6P1, SSX4, SSX4B, OR51A4, RP1-241P17.7, OR10G1P, RPSAP34, RTL9, ACTR3BP3,
NF1P10, MAGEB18, DUSP5P2, RP13-278H16.2, DNAJA1P6, C11orf21, CTB-152G17.4, MTND6P5, RP11-322L17.1, RP13-210D15.8, CTD-2561J22.1, CCNB1IP1P3, SPDYC, PRR9, MTND2P14, AC005094.2, OR6X1, CTD-2049O17.1, RP11-266I3.7, HSPD1P2, SPACA5, SOCS5P2, RP4-614C10.3, LARP7P4, CLCN1

Transcription factor: CDX2 (caudal type homeobox 2)
